Organism: Homo sapiens
Source: miEAA, NPInter mature

microRNAs (87):
- hsa-miR-1-3p
- hsa-miR-1197
- hsa-miR-1207-3p
- hsa-miR-1226-3p
- hsa-miR-1236-3p
- hsa-miR-1252-5p
- hsa-miR-1253
- hsa-miR-1258
- hsa-miR-1272
- hsa-miR-1277-3p
- hsa-miR-1287-5p
- hsa-miR-129-2-3p
- hsa-miR-1299
- hsa-miR-141-3p
- hsa-miR-145-3p
- hsa-miR-150-3p
- hsa-miR-153-3p
- hsa-miR-154-3p
- hsa-miR-15a-3p
- hsa-miR-183-3p
- hsa-miR-185-3p
- hsa-miR-200a-3p
- hsa-miR-206
- hsa-miR-2115-3p
- hsa-miR-212-3p
- hsa-miR-22-3p
- hsa-miR-298
- hsa-miR-302a-3p
- hsa-miR-3065-3p
- hsa-miR-30a-3p
- hsa-miR-30b-3p
- hsa-miR-30c-1-3p
- hsa-miR-30c-2-3p
- hsa-miR-30d-3p
- hsa-miR-30e-3p
- hsa-miR-3127-5p
- hsa-miR-3128
- hsa-miR-3149
- hsa-miR-3157-5p
- hsa-miR-3165
- hsa-miR-3166
- hsa-miR-3174
- hsa-miR-3180-3p
- hsa-miR-335-3p
- hsa-miR-34b-3p
- hsa-miR-361-3p
- hsa-miR-363-3p
- hsa-miR-376c-3p
- hsa-miR-4251
- hsa-miR-4264
- hsa-miR-4274
- hsa-miR-4306
- hsa-miR-4309
- hsa-miR-4327
- hsa-miR-449c-3p
- hsa-miR-450b-3p
- hsa-miR-452-3p
- hsa-miR-487a-3p
- hsa-miR-498-5p
- hsa-miR-507
- hsa-miR-518a-3p
- hsa-miR-5195-3p
- hsa-miR-527
- hsa-miR-539-5p
- hsa-miR-541-3p
- hsa-miR-548k
- hsa-miR-548m
- hsa-miR-548n
- hsa-miR-548p
- hsa-miR-548u
- hsa-miR-556-3p
- hsa-miR-557
- hsa-miR-570-3p
- hsa-miR-579-3p
- hsa-miR-592
- hsa-miR-608
- hsa-miR-613
- hsa-miR-634
- hsa-miR-646
- hsa-miR-650
- hsa-miR-654-3p
- hsa-miR-656-3p
- hsa-miR-769-3p
- hsa-miR-802
- hsa-miR-885-3p
- hsa-miR-891b
- hsa-miR-944

microRNA set: TSPYL4
